S-methyl-5-thioadenosine phosphorylase activity
Xenopus tropicalis, Gene Ontology annotations

Catalysis of the reaction: 5'-methylthioadenosine + phosphate = adenine + 5-methylthio-D-ribose 1-phosphate.

Identifier: GO:0017061
Synonyms: 5'-methylthioadenosine phosphorylase activity
Parent terms: is a purine-nucleoside phosphorylase activity
Aspect: molecular function
Evidence codes: IBA biological aspect of ancestor; IEA electronic annotation

Genes annotated directly (2):
- lacc1 (laccase (multicopper oxidoreductase) domain containing 1): enables, IEA
- mtap (methylthioadenosine phosphorylase): enables, IEA; IBA
